hsa-miR-4999-5p
Homo sapiens, DIANA-TarBase v9

Targets supported by HITS-CLIP (383):
GTF2F1, KIAA0930, MAST4, MTPN, CAMTA2, LRP1B, MAP7D2, ARHGAP35, ANAPC7, DZIP3, HECTD4, ZNF771, ZNF121, HOMER1, SOX10, CSMD1, USP9Y, PHF13, KCNAB2, ROCK2, KCNH1, CASK, MPDU1, TMEM170B, SLC25A44,
VCPKMT, LRRC7, TPR, MLLT10, ENSG00000173366, NIN, PRRC2C, ERC1, CKAP5, HECTD1, USP1, PSMD10, B4GALNT1, CADPS, SIRT1, ADCY1, NFAT5, UNC13C, SEH1L, PRKDC, HIPK3, HS2ST1, PPP2R5E, ENSG00000285953, WDFY3,
MDN1, RETREG3, SIPA1L2, TAOK1, NUMB, MATR3, CHD6, PRPF8, EDC4, REV3L, YIPF5, NEGR1, TBC1D9, TIMM10B, ZMYM6, PCDH11Y, SOS1, ANK2, SMARCA2, ENSG00000272772, DNAJC10, COQ6, ZEB2, VAPA, SEC14L1,
MAPK6, NECAB1, MKRN2, ACAT1, VTA1, SKP1, SLC6A1, BICRAL, COL1A2, RABGAP1, NUP155, MGST3, AKTIP, PRPH2, ICAM2, MCF2L, NR1D2, CACNB1, ZHX1, ZBTB43, BCL2L1, ADGRB1, ACTL6B, ITSN2, WIPI2,
MACF1, PPP3CB, ASXL3, DCAF5, LDLRAP1, ZKSCAN5, ABLIM1, ARC, GRM3, CLCN3, EPC1, IFT80, CAMTA1, TNRC6B, SLC2A3, ZFY, INTS1, GAB1, ANKRD28, CDC42BPA, ZBTB33, DMXL2, VPS13B, SNRNP200, PTPN13,
ANKRD17, CLPTM1L, BLTP1, TRDMT1, OSBPL9, SEC23A, PTPRT, KRIT1, SLC23A2, MTM1, XRN2, ABCF2-H2BK1, MFN2, HERC6, ZBTB10, PGRMC1, DNMT3A, NAA60, NR4A2, CHD9, CIPC, FAM135A, FBXO38, CAMSAP1, RPH3A,
PPP1CB, NLGN1, FGF13, PREPL, COQ7, TRA2B, SHANK2, AHCYL1, PDK3, PPP6R3, AHDC1, CHM, CREB1, ZXDB, DCP1A, SRSF11, MAMLD1, CDC42BPB, KTN1, IPO9, ENSG00000271741, SHPRH, DOCK4, PIK3R1, SCAP,
ULK2, CCNB1, ENSG00000289027, SYNGAP1, DCAF8, ACACA, RSBN1L, INPP5A, CAB39, GATA2, TRIM59-IFT80, KLHL3, TMEM168, SERINC5, DST, ELAPOR2, HELZ, ENSG00000258465, DGLUCY, ZMYM4, RTF1, COL4A2, UBE4B, ATG2B, SLC7A5,
EXOC6, NONO, SRPK2, SLC44A2, KEAP1, TASOR, TSC22D2, PSIP1, ZNF382, HCFC2, EYA3, MPHOSPH9, RASGRF2, KMT2D, LRP4, PICALM, CD44, FAT1, ANLN, LIG4, GOLM2, TOX3, LRRC17, PCNX2, GPR155,
CLSTN2, ABTB1, CIRSR, FOXO1, ARHGDIA, VEZF1, MINK1, ABCF2, LMBRD2, C6orf120, PTBP3, HACE1, THOC2, CCND2, MYO18A, IQGAP1, TAF4B, CADM2, RPL34, SEC61A2, SMC6, ALG8, NIF3L1, DHX40, MAST1,
ADD2, SCAMP3, TMEM209, PHLPP1, ZFYVE21, PBRM1, PLXNB2, ZHX2, IQSEC1, UBR3, DCTN5, ZDHHC6, DLG2, PCID2, PLXNA1, CSF1R, RNF169, SLC44A1, ABHD2, RAF1, MFF, TCF4, STT3B, TWF2, ELL2,
CXADR, MLLT11, NFYC, FAR1, FAIM2, FZD6, SNAP91, DDX17, RBM14-RBM4, PSMD1, CCNH, REV1, PAFAH1B2, PUS7, TRIM3, CWC22, NCDN, TNKS2, SEC63, RRM1, TRAP1, BCL6, GPCPD1, ERH, GBF1,
DSCAM, DOCK3, VPS36, HEXB, QKI, ANKHD1, ASAP1, SLX4, CYLD, VPS13C, USP47, SEZ6L2, ZER1, NNT, EP300, HMGB1, CHIC1, RNF10, RIMKLA, ERBIN, FARSB, HUWE1, TTYH2, SLC71A2, DYNC1H1,
EVA1C, RGMB, ARRDC3, CCSER1, YWHAB, FBXO48, GRIN1, RAB39B, CNTN1, COPB1, UBE2K, ENSG00000283977, NFASC, PTEN, CMBL, RYR2, NPTX2, IGFBPL1, ADCY3, ACP2, ARID1B, ANKHD1-EIF4EBP3, HIVEP2, TMEFF2, KCNA6,
TMEM106B, SPOCK2, NPTN, CEBPD, LLPH, SPIN1, GORASP2, NBEA, MORC2, EFTUD2, HECW2, AGAP1, SETDB1, ABHD13, SCAF11, CDH10, FBXO33, USP25, ZNF699, DPYSL2, ASAP2, PAPOLA, FRY, ELP6, DENND5B,
FRYL, ABCA1, PHF20, ACTN4, XPO7, ABCG1, AGL, SCAMP1
